Organism: Danio rerio
Source: Gene Ontology annotations
Aspect: biological process
Evidence codes: IMP mutant phenotype

Genes annotated directly (1):
- tbx1 (T-box transcription factor 1): acts upstream of or within, IMP PMID:23335360

GO term: positive regulation of secondary heart field cardioblast proliferation
Any process that activates or increases the frequency, rate or extent of cardioblast proliferation in the second heart field. A cardioblast is a cardiac precursor cell. It is a cell that has been committed to a cardiac fate, but will undergo more cell division rather than terminally differentiating. The secondary heart field is the region of the heart that will form the majority of the mesodermal component of the right ventricle, the arterial pole (outflow tract) and the venous pole (inflow tract).
Identifier: GO:0072513
Synonyms: negative regulation of second heart field cardioblast proliferation
Parent terms: is a regulation of secondary heart field cardioblast proliferation; is a positive regulation of cell population proliferation
